Organism: Homo sapiens
Source: Enrichr
Each entry lists genes annotated to a Gene Ontology biological process.

## Protein Ufmylation (GO:0071569)
Genes: CDK5RAP3, DDRGK1, UBA5, UFC1, UFL1, UFM1, UFSP1

## Regulation of Calcium Ion Import Into Sarcoplasmic Reticulum (GO:1902080)
Genes: ATP2A1, MRLN, PLN, SLN, STRIT1

## Regulation of Calcium Ion-Dependent Exocytosis of Neurotransmitter (GO:1903233)
Genes: CACNA1B, CDK5, PPP3CA, RAB3GAP1, SYT1

## Regulation of Cardiac Epithelial to Mesenchymal Transition (GO:0062042)
Genes: ACVR1, EMP2, JAG1, NOG, NOTCH1, TGFB1, TGFB3

## Reg of Cardiac Muscle Cell Action Potential Involved in Regulation of Contraction (GO:0098909)
Genes: AKAP9, ATP2A2, CAMK2D, CAV1, CAV3, FGF13, HCN4, RANGRF

## Regulation of Cardiac Muscle Hypertrophy in Response to Stress (GO:1903242)
Genes: APLNR, ATP2B4, BMP10, FOXO1, LMNA, MLIP, PPARG, TRPC3

## SnRNA Transport (GO:0051030)
Genes: NCBP1, NCBP2, NCBP3, PHAX, RAN

## L-valine Catabolic Process (GO:0006574)
Genes: ALDH6A1, BCAT1, BCAT2, ECHS1, HIBADH, HIBCH

## Micturition (GO:0060073)
Genes: CHRNA3, CHRNA7, CHRNB2, CHRNB4, KCNMA1

## Regulation of Cell Adhesion Molecule Production (GO:0060353)
Genes: APOA1, CXCL8, FUT7, IL1B, NOTCH1, NOTCH4

## Random Inactivation of X Chromosome (GO:0060816)
Genes: CDYL, HNRNPK, HNRNPU, PCGF3, PCGF5, RLIM, SPEN

## Regulation of Cell Maturation (GO:1903429)
Genes: CLEC7A, LRRK2, TCP11, TCP11X1, TCP11X2

## Regulation of Cell Proliferation Involved in Heart Morphogenesis (GO:2000136)
Genes: BMP10, BMPR2, ENG, NACA, NOTCH1, RBPJ, SMAD4, TBX3

## Female Gonad Development (GO:0008585)
Genes: CCDC182, CYP19A1, FSHR, NR2F2, NR5A1, NUP107, QSOX2, ZFP42

## Regulation of Blood Vessel Remodeling (GO:0060312)
Genes: CEACAM1, CST3, FLT4, HRG, TGFB1, TMBIM1

## Regulation of Cellular Response to Osmotic Stress (GO:0106049)
Genes: CLN3, EFHD1, LETM1, MICU1, SLC25A23

## Regulation of Cellular Response to Vascular Endothelial Growth Factor Stimulus (GO:1902547)
Genes: ADAMTS12, ATP2B4, CD63, DLL1, TSPAN32

## ATF6-mediated Unfolded Protein Response (GO:0036500)
Genes: ATF6, ATF6B, CREBZF, DDIT3, MANF, MBTPS1, MBTPS2, XBP1

## Regulation of Cholesterol Import (GO:0060620)
Genes: ADIPOQ, APOA2, APOC3, LAMTOR1, MPO, PLA2G2A

## Regulation of Chromosome Condensation (GO:0060623)
Genes: CTPS1, EP300, NCAPD2, NCAPG, NCAPH, SMC2, SMC4

## Regulation of Chromosome Separation (GO:1905818)
Genes: CSNK2A1, CSNK2A2, NUMA1, PLSCR1, TPR

## Regulation of Sperm Capacitation (GO:1902490)
Genes: ADAM7, PAEP, TCP11, TCP11X1, TCP11X2, TMPRSS12

## Regulation of Cilium Beat Frequency (GO:0003356)
Genes: CCDC39, CCDC40, CFAP206, CFAP43, CYB5D1, DNAAF1, DNAH11, ODAD2

## Regulation of Cilium Movement Involved in Cell Motility (GO:0060295)
Genes: CFAP206, CLXN, KIF9, TEX101, TPPP2

## Regulation of Circadian Sleep/Wake Cycle (GO:0042749)
Genes: ADA, ADRB1, FXR1, HCRTR2, NR1D1, PER3, PTGDS

## Regulation of Circadian Sleep/Wake Cycle, Sleep (GO:0045187)
Genes: ADA, ADRB1, CHRNB2, FXR1, PARP1, PER3, PTGDS

## Regulation of Collagen Fibril Organization (GO:1904026)
Genes: AEBP1, CHADL, COLGALT1, EFEMP2, EMILIN1, RB1, TNXB

## Regulation of Complement Activation, Alternative Pathway (GO:0030451)
Genes: C3, CFH, CFI, CFP, CR1, SUSD4, VSIG4

## Regulation of Complement Activation, Classical Pathway (GO:0030450)
Genes: C4BPA, C4BPB, CD46, CR1, CR1L, CR2, SUSD4, TREM2

## 7-Methylguanosine mRNA Capping (GO:0006370)
Genes: CMTR1, CMTR2, NCBP1, RAMAC, RAMACL, RNGTT, RNMT

## Regulation of Cortisol Biosynthetic Process (GO:2000064)
Genes: BMP2, BMP5, DGKQ, DKK3, H6PD, REST, WNT4

## Positive Regulation of Peptidase Activity (GO:0010952)
Genes: GRN, PRELID1, PRSS22, PSENEN, RCN3, TANK, VSIR

## Regulation of Cytokine Activity (GO:0060300)
Genes: CCRL2, GREM2, IL10, IL11, IL11RA, IL6ST, RARRES2

## Regulation of Basement Membrane Organization (GO:0110011)
Genes: LAMA1, LAMA2, LAMB1, LAMB2, LAMC1, NID1

## Lipid Hydroxylation (GO:0002933)
Genes: CYP1A1, CYP2C8, CYP2E1, CYP3A4, CYP3A5, CYP3A7, CYP4A22

## Regulation of Dendritic Cell Chemotaxis (GO:2000508)
Genes: C1QBP, CALR, CCR6, CCR7, GAS6, IL12A, LGALS9, SLAMF8

## Regulation of Dendritic Cell Cytokine Production (GO:0002730)
Genes: CLEC7A, JAK3, KIT, PLCG2, SCIMP

## Regulation of Dopamine Metabolic Process (GO:0042053)
Genes: ALDH2, CHRNB2, DRD4, HPRT1, HTR1A, ITGAM, ITGB2, PRKN

## Regulation of Dopamine Receptor Signaling Pathway (GO:0060159)
Genes: CAV2, DRD2, DRD3, DTNBP1, LRRK2, PALM, RGS8, VPS35

## Regulation of Dopamine Uptake Involved in Synaptic Transmission (GO:0051584)
Genes: DRD1, DRD2, DRD3, DRD4, GDNF, RAB3B, SNCA, TOR1A


Collection: GO Biological Process 2026
